Compound: THONZONIUM
Species: Homo sapiens
Database: Probes & Drugs

Targets (17):
- USP2 (ubiquitin specific peptidase 2): biochemical pActivity 5.0
- CYP2D6 (cytochrome P450 family 2 subfamily D member 6 (gene/pseudogene)): biochemical pActivity 4.9
- DYRK1A (dual specificity tyrosine phosphorylation regulated kinase 1A): biochemical pActivity 5.03
- CYP1A2 (cytochrome P450 family 1 subfamily A member 2): biochemical pActivity 4.7
- NR1I2 (nuclear receptor subfamily 1 group I member 2): biochemical pActivity 4.95; cellular pActivity 4.95
- FTL (ferritin light chain): biochemical pActivity 4.65
- UBE2N (ubiquitin conjugating enzyme E2 N): biochemical pActivity 5.54
- ATP6V1C1 (ATPase H+ transporting V1 subunit C1): inhibitor
- AMPC: biochemical pActivity 5.3
- CYP2C9 (cytochrome P450 family 2 subfamily C member 9): biochemical pActivity 4.8
- PF3D7_1443900: biochemical pActivity 5.38
- FFP: biochemical pActivity 4.85
- HSP90AA1 (heat shock protein 90 alpha family class A member 1): biochemical pActivity 5.22
- APAF1 (apoptotic peptidase activating factor 1): biochemical pActivity 5.08
- BCL2A1 (BCL2 related protein A1): biochemical pActivity 5.19
- RORC (RAR related orphan receptor C): biochemical pActivity 4.85
- LMNA (lamin A/C): biochemical pActivity 5.15
